Disease: dilated cardiomyopathy 1DD
Species: Homo sapiens
Database: GenCC gene-disease validity submissions
Identifier: MONDO:0013168

Genes (1):
- RBM20 (RNA binding motif protein 20): strong (autosomal dominant, Ambry Genetics); strong (autosomal dominant, Labcorp Genetics (formerly Invitae)) PMID:19712804 PMID:20590677; definitive (autosomal dominant, G2P) PMID:19712804 PMID:20590677; strong (autosomal dominant, PanelApp Australia) PMID:30871351
